Organism: Homo sapiens
Source: miEAA, NPInter mature

microRNAs (1):
hsa-miR-16-1-3p

microRNA set: NEURL4
